Organism: Mus musculus
Source: miEAA, miRTarBase mature

microRNAs (1):
- mmu-miR-543-3p

microRNA set: Shisa9
